Organism: Mus musculus
Source: DoRothEA, low-confidence levels D and E
Confidence scale: A (highest, curated) to E (lowest, predicted from motifs or co-expression)

Confidence D, negative mode of regulation (236):
Bltp1, Sipa1l2, Cacng8, Efcab10, Rapgef6, C1qtnf3, Gpr15, Eya4, E2f1, Tle4, Mme, Fbxl13, Prrc2b, Sytl2, Syde2, Slc17a4, Sptb, Ap5z1, Dgke, Ifna15, Tmx4, Clec5a, Fam177a, Lmbr1, Cul9,
Ifna13, Bhlhb9, Gdap1, Tm2d3, Gpx8, Tmem41b, Plbd1, Samd5, Zfp30, Celf4, Kcnt2, Gng12, Stpg2, Cth, Ttc27, Fam221a, Dmac1, Nfia, Slitrk4, Sgk3, Prpf8, Uri1, Retnlb, Ptgfr, Ulk4,
Tbl1xr1, Smurf2, Patj, Pou3f4, Kif18b, Wwp2, Grm3, Mtap, Htr1a, Ptgds, Smarca2, Siglecf, Rassf5, Trim37, Cfap69, Ifna11, Impg1, Igf2r, Pot1b, Usp13, Cdhr3, Tmem225, Trappc8, Fah, Pcyt1a,
Bfsp2, Foxb2, Agtpbp1, Slc4a5, Pkd1l1, Aldh1a2, Ifna2, Gpc5, Actl9, Palld, Itprid1, Sntg1, Sir2l1, Fam131b, Fto, Cpm, Nop58, Rgs12, Aco1, Prune2, Arhgap24, Fgf1, Plekha2, Thada, Osbpl3,
Nucleolin, Prpf31, Ifna5, Kdm7a, Pot1a, Ifna7, Washc5, Cldn10, Aurkc, Ifna16, Traf3ip2, Mcat, Hace1, Ipo5, Nsd1, Ifna12, Rps6kc1, Add3, Tars3, Slc35f5, Bptf, Ugt2a1, Chst8, Blm, Ttl,
Cbfb, Ctnnd2, Wdr11, Mroh5, Ifnab, Etfa, Prg4, Pcdh15, Npsr1, Lrrc55, Ifna4, Cd4, Cast, Ascl1, Gucy1b1, Stoml3, Me2, Cdkl4, Taf1, Il20rb, Mcidas, Ifna9, Paip1, Ifna1, Nemf,
Rprd1b, Adam22, Zbtb20, Frmd3, Tnni3k, Ddx59, Ctbs, Gfod1, Fam177a2, Tpd52l1, Corin, Gabra3, Tial1, Stab2, Mcur1, Rho, Tent5d, Vwa5a, AW554918, Caln1, Rcor3, Uso1, Inpp5d, Sntg2, Btbd16,
Rag2, Ifna14, Rnasel, Prkg1, Arl14epl, Retnla, Nxpe4, Gli1, Mrpl42, Ccdc178, Map2, Siglech, Pdzrn4, Tex36, AW551984, Dnajc11, Lrrc8d, Lrrc61, Ift25, Ninj2, Pten, Adarb1, Lamc2, AU040320, Lrrc49,
Lvrn, Mphosph10, Col2a1, St6galnac5, Ppfia2, Plcl1, Pid1, Rp1, Grm8, Cd33, Ylpm1, Cacna1a, Usp51, Npr3, Cyp2e1, Tasor2, Rpgr, Ifna6, Emsy, Or2k2, Pde8a, Aoah, Negr1, Cntnap2, Atp1a1,
Cemip2, Fez2, Wdr26, Cdkn2b, Snx6, Rec114, Elf2, Dnah8, Zc3hav1, Depdc5, Retnlg

Confidence D, positive mode of regulation (1):
Dbf4

Transcription factor: Hes1 (hes family bHLH transcription factor 1)
